# negative regulation of PERK-mediated unfolded protein response

Organism: Bos taurus
Source: Gene Ontology annotations
Aspect: biological process
Evidence codes: IEA electronic annotation; ISS sequence or structural similarity

Any process that stops, prevents or reduces the frequency, rate or extent of the PERK-mediated unfolded protein response.

Genes annotated directly (1):
- DDRGK1 (DDRGK domain containing 1): involved in, IEA; ISS

Genes annotated directly: involved in, IEA (4):
AKT1, ATAD3A, HSPA5, PTPN1

Identifier: GO:1903898
Synonyms: down regulation of endoplasmic reticulum unfolded protein response; PERK signaling; down regulation of PERK branch of UPR; down regulation of PERK-mediated unfolded protein response; down regulation of PKR-like ER kinase signal transduction; down regulation of UPR signaling by PERK stress sensor; down-regulation of endoplasmic reticulum unfolded protein response; PERK signaling
Parent terms: is a negative regulation of endoplasmic reticulum unfolded protein response; is a regulation of PERK-mediated unfolded protein response
Regulates: negatively regulates PERK-mediated unfolded protein response
